autosomal recessive intellectual developmental disorder 41
Mus musculus, Alliance of Genome Resources disease annotations

An autosomal recessive intellectual developmental disorder that has material basis in homozygous or compound heterozygous mutation in the KPTN gene on chromosome 19q13.

Identifier: DOID:0081206
Synonyms: KPTN-RELATED CONDITION; KPTN-RELATED DISORDERS; MACROCEPHALY-DEVELOPMENTAL DELAY SYNDROME; mental retardation, autosomal recessive 41; MRT41
Parent terms: is a autosomal recessive intellectual developmental disorder
Evidence codes: IEA electronic annotation; TAS traceable author statement

Associated genes (1):
- Kptn (kaptin): implicated, TAS (Kptn<tm1a(EUCOMM)Wtsi>) PMID:37437211 | implicated via orthology, IEA based on KPTN (Hsa)
